# Abnormal Synaptic Bouton Morphology MP:0008571

Organism: Mus musculus
Source: Enrichr library MGI Mammalian Phenotype Level 4 2024
Set type: genes associated with a phenotype
Resource: http://www.informatics.jax.org/

Genes (13):
C1qa, Chp1, Klk8, Ldlr, Mapt, Pla2g6, Ppfia3, Rapsn, Slc9a1, Snph, Stmn2, Tmem184b, Vapb
